Gene set: CXCR4
Species: Homo sapiens
Database: Enrichr library BioPlex 2017
Set type: proteins that physically interact with the named protein or belong to its complex
Resource: http://bioplex.hms.harvard.edu/

Genes (10):
B3GNT1, CCDC107, CD79B, GCNT3, IPPK, LPAR1, NT5E, NTRK3, TMEM171, VIPR2
